'de novo' IMP biosynthetic process
Macaca mulatta, Gene Ontology annotations

The chemical reactions and pathways resulting in the formation of IMP, inosine monophosphate, by the stepwise assembly of a purine ring on ribose 5-phosphate.

Identifier: GO:0006189
Synonyms: 'de novo' IMP anabolism; 'de novo' IMP biosynthesis; 'de novo' IMP formation; 'de novo' IMP synthesis
Parent terms: is a IMP biosynthetic process
Aspect: biological process
Evidence codes: IBA biological aspect of ancestor; IEA electronic annotation

Genes annotated directly (3):
- A0A5F7ZRZ3: involved in, IBA
- ATIC (5-aminoimidazole-4-carboxamide ribonucleotide formyltransferase/IMP cyclohydrolase): involved in, IEA; IBA
- PAICS (phosphoribosylaminoimidazole carboxylase and phosphoribosylaminoimidazolesuccinocarboxamide synthase): involved in, IEA; IBA

Genes annotated directly: involved in, IEA (4):
PPAT, ADSL, GART, PFAS
